Organism: Homo sapiens
Source: Enrichr library Rare Diseases AutoRIF Gene Lists
Set type: genes associated with a disease
Resource: https://amp.pharm.mssm.edu/geneshot/

Genes (91):
HEBP1, SRM, DDIT3, CASP8, CDKN1A, MOS, EPCAM, FAH, TYR, NFE2L2, GPI, SP1, BTD, PAH, NQO1, AHCY, CYP1A2, ABCB11, MAT1A, BAD, KEAP1, TFR2, ABO, FES, CASP3,
PTPRC, HMOX1, AFP, ERCC1, NEIL2, BCL2L1, FOS, FAS, FAHD2A, CIC, HCCS, CYP1A1, LGR5, MYC, NUCLEOLIN, TAT, RSPO1, CBS, SLC25A13, CA2, MAK, CTNS, CASP9, NTHL1, CCNO,
RELA, EBP, FH, GCLM, PCSK9, TTR, ALAD, POLE, GNMT, KIT, SLC5A5, ACADVL, CDKN1B, OGG1, KLF4, TTPA, ITCH, AHR, SST, UBE3A, MCC, SMAD7, LIF, HGD, PCCB,
MTOR, IVD, GCLC, CDK2, GSTZ1, OTC, RAG2, CAST, CHAD, FOXM1, HAMP, SOX2, HPD, MADD, DDC, NEIL1

Gene set: Tyrosinemia type 1
